microRNA set: Bnip3
Species: Mus musculus
Database: miEAA, miRTarBase mature

microRNAs (2):
- mmu-miR-221-3p
- mmu-miR-210-5p
